autoimmune diseases
Homo sapiens, Harmonizome dataset GAD Gene-Disease Associations

Set type: disease
Association: gene-disease associations curated from genetic association studies
Measurement: genetic association by data aggregation from genome-wide association and other genetic association studies

Genes (22):
ATXN2, CCL3L1, CD226, CD247, ELMO1, FCGR3B, HLA-A, HLA-B, HLA-C, HLA-DQA1, HLA-DQB1, HLA-DRB1, HLA-DRB3, IFI16, PHF19, PTPN2, PTPN22, SLC11A1, SPRED2, STAT4, UBASH3A, YDJC
